Organism: Mus musculus
Source: miEAA, miRWalk Pathways mature

microRNAs (1):
- mmu-miR-340-5p

microRNA set: WP1241 Glucuronidation
